diclofenac pharmacodynamics pathway
Homo sapiens, Rat Genome Database Pathway Ontology annotations

The pathway of diclofenac-target interaction and of the biochemical or physiological responses to drug. The drug is used for the treatment of various joint diseases and in pain management. Genetic variations can cause differences in the response of the organism to the drug.

Identifier: PW:0002087
Parent terms: is a diclofenac drug pathway
Evidence codes: EXP inferred from experiment

Genes annotated directly: EXP from SMPDB (29):
AKR1C3, ALOX12, ALOX12B, ALOX15, ALOX15B, ALOX5, CBR1, CYP2B6, CYP2C8, CYP2E1, CYP2J2, CYP2U1, CYP4A11, CYP4F2, CYP4F3, CYP4F8, EPHX2, GGT1, GPX1, LTA4H, LTC4S, PLA2G4B, PRXL2B, PTGDS, PTGES,
PTGIS, PTGS1, PTGS2, TBXAS1
